abnormal eye development
Mus musculus (genes given as human orthologs), Harmonizome dataset MPO Gene-Phenotype Associations

malformation or arrest of differentiation of the visual organ (Mammalian Phenotype Ontology, MP_0001286)

Link: http://www.informatics.jax.org/searches/Phat.cgi?id=MP:0001286
Set type: phenotype
Association: gene-phenotype associations from phenotyping studies of knockout mice
Measurement: association by various assays depending on phenotype

Genes (199):
ABI2, ACVR2A, ADAM17, AGAP1, AHR, ALDH18A1, ALDH1A3, ALKBH1, ALX3, ANGPT2, APAF1, ARHGAP35, ARID1A, ATOH7, ATP11A, B9D2, BARHL2, BCAR3, BMP4, BMP7, BRD1, CASP3, CASP6, CBS, CDKN1C,
CDKN2A, CEP41, CFL1, CHD7, CHTOP, CITED2, CLSTN1, COL18A1, COL2A1, COL4A1, COL4A2, CRIM1, CRIPTO, CRYAA, CRYGA, CRYGD, CSK, CSNK2A1, DDX55, DISP1, DKK1, DSC1, E2F1, EGFR, EHD1,
ELP1, FAM20B, FANCI, FAT1, FBXO47, FGF10, FGF9, FIGN, FOLR1, FOXA2, FOXC1, FOXE3, FOXF2, FREM1, FREM2, FZD4, GAS1, GDF11, GJA8, GJE1, GLCE, GLI3, GNPAT, GPR161, GRHL2,
GRIP1, HESX1, HHAT, HHEX, HS2ST1, HSF4, IFT122, IFT88, IGF2, IKZF2, INPP5E, JAG1, JUN, KAT14, KDM2B, KIFAP3, LAMA1, LAMB2, LEF1, LHX2, LIM2, LIMK2, LRP5, LRP6, LUM,
LUZP1, MAB21L1, MAB21L2, MAF, MAP1B, MAP3K1, MARCHF5, MBD4, MED1, MIP, MITF, MSX2, MTA1, MYCN, MYD88, MYF5, MYO10, MYO7A, NCSTN, NDST1, NECTIN1, NFIB, NHS, NOG, NOTCH2,
NPM1, NR2E1, NTRK2, OSR2, OTX2, OVOL2, PAX2, PAX6, PCSK6, PGAP1, PHACTR4, PHC1, PHF20, PIGN, PITX2, PITX3, PKNOX1, PPP1R13L, PRKCZ, PROX1, PRPH2, PTF1A, PXDN, PYGO2, RAB23,
RARB, RAX, RB1, RDH10, RELA, RERE, RHO, RORB, RPL24, RPS7, RXRA, RYBP, SEC24B, SELENOF, SEMA3E, SFN, SHH, SIRT1, SIX3, SLC12A6, SMAD2, SMG1, SMO, SMOC1, SOX1,
SPI1, STRA6, TBC1D32, TBX10, TCF7L1, TCOF1, TFAP2A, TGFA, TGFB2, TICAM1, TLR4, TP53BP2, TSPAN12, TULP3, TWSG1, VANGL2, VAX1, VAX2, VEGFA, VSX2, WNT7B, ZIC5, ZNRF3, ZRANB2
